# B4GALT5

Organism: Homo sapiens
Source: Harmonizome dataset Pathway Commons Protein-Protein Interactions
Set type: interacting protein
Association: protein-protein associations from low-throughput or high-throughput protein-protein interaction data
Measurement: association by data aggregation

UDP-Gal:betaGlcNAc beta 1,4- galactosyltransferase, polypeptide 5. This gene is one of seven beta-1,4-galactosyltransferase (beta4GalT) genes. They encode type II membrane-bound glycoproteins that appear to have exclusive specificity for the donor substrate UDP-galactose; all transfer galactose in a beta1,4 linkage to similar acceptor sugars: GlcNAc, Glc, and Xyl. Each beta4GalT has a distinct function in the biosynthesis of different glycoconjugates and saccharide structures. As type II membrane proteins, they have an N-terminal hydrophobic signal sequence that directs the protein to the Golgi apparatus and which then remains uncleaved to function as a transmembrane anchor. By sequence similarity, the beta4GalTs form four groups: beta4GalT1 and beta4GalT2, beta4GalT3 and beta4GalT4, beta4GalT5 and beta4GalT6, and beta4GalT7. The function of the enzyme encoded by this gene is not clear. This gene was previously designated as B4GALT4 but was renamed to B4GALT5. In the literature it is also referred to as beta4GalT2. [provided by RefSeq, Jul 2008] (NCBI Entrez Gene Database, 9334)

Genes (28):
ACAN, ELAVL1, FMOD, KERA, LUM, MUC1, MUC12, MUC13, MUC15, MUC16, MUC17, MUC19, MUC2, MUC20, MUC21, MUC3A, MUC3B, MUC4, MUC5AC, MUC5B, MUC6, MUC7, MUCL1, NRF1, OGN,
OMD, PRELP, UBC

Link: http://www.ncbi.nlm.nih.gov/gene/9334
